Organism: Homo sapiens
Source: Enrichr library Virus-Host PPI P-HIPSTer 2020
Set type: human proteins that interact, or are predicted to interact, with a virus or viral protein
Resource: http://phipster.org/

Genes (130):
ACYP2, APP, ARHGEF4, ARRB2, ATM, B2M, BAG3, BCL6, BOLL, BRCA1, CD8A, CDK2, CELF1, CELF4, CELF5, CELF6, CPEB3, CSNK2A1, CTNNB1, DAZ2, DAZ3, DND1, DYNLL1, EEF1D, EEF2,
EFTUD2, EGFR, EIF3G, ELAVL1, EP300, EWSR1, FHL2, FN1, GRB2, GRSF1, GSK3B, HNRNPA0, HNRNPA1, HNRNPA2B1, HNRNPA3, HNRNPC, HNRNPH2, HNRNPK, HNRNPM, HNRNPR, HSP90AA1, HSPA4, HSPA5, LARP7, LILRB1,
LILRB2, LRRK2, MATR3, MIF, NOL8, NPM1, NTRK1, NUCLEOLIN, PABPC1, PABPC4L, PABPC5, PCBP1, PFAS, PTBP1, PTBP2, PTBP3, RBFOX2, RBM10, RBM20, RBM25, RBM27, RBM28, RBM38, RBM39, RBM4,
RBM45, RBM8A, RBMXL3, RBMY1A1, RBMY1B, RBMY1D, RBMY1E, RCAN1, RPL24, RPS20, SAFB, SART3, SBDS, SF3B6, SFN, SFPQ, SNRPB2, SP1, SPINK13, SPINK6, SRC, SREK1, SRSF1, SRSF10, SRSF12,
SRSF2, SRSF5, SRSF9, STAT1, STAT3, SUMO2, SUPT5H, SYNCRIP, SYVN1, TARS1, TERF1, TERF2, TIAL1, TP53, TRAF6, TRIB3, TRIM28, TRNAU1AP, TTN, U2AF2, UBD, VARS1, VCAM1, YWHAB, YWHAE,
YWHAG, YWHAH, YWHAQ, YWHAZ, YY1

Gene set: Human papillomavirus type 7 early protein (gene: E2)
